Organism: Xenopus laevis
Source: Gene Ontology annotations
Aspect: molecular function
Evidence codes: IEA electronic annotation

Genes annotated directly (2):
- chac2.S (ChaC, cation transport regulator homolog 2 S homeolog): enables, IEA
- chac1.L: enables, IEA

GO term: gamma-glutamylcyclotransferase activity
Catalysis of the reaction: (5-L-glutamyl)-L-amino acid = 5-oxoproline + L-amino acid.
Identifier: GO:0003839
Synonyms: (5-L-glutamyl)-L-amino-acid 5-glutamyltransferase (cyclizing); gamma-glutamyl-amino acid cyclotransferase activity; gamma-L-glutamylcyclotransferase activity; L-glutamic cyclase activity
Parent terms: is a amidine-lyase activity
